Organism: Rattus norvegicus
Source: Alliance of Genome Resources disease annotations
Evidence codes: IEA electronic annotation

Associated genes (1):
- Gba1 (glucosylceramidase beta 1): implicated via orthology, IEA based on GBA1 (Hsa)

Disease: Gaucher's disease type III
A Gaucher's disease characterized by later onset and slower progession of neurological deterioration compared to type II that has material basis in homozygous or compound heterozygous mutation in the GBA1 gene on chromosome 1q22.
Identifier: DOID:0110959
Synonyms: Gaucher disease, chronic neuronopathic type; Gaucher disease, juvenile and adult, cerebral; Gaucher disease, subacute neuronopathic form; Gaucher disease, subacute neuronopathic type; Gaucher disease type 3; Gaucher disease type III
Parent terms: is a autosomal recessive disease; is a Gaucher's disease
Child terms with annotated genes: Gaucher's disease type IIIC (1)
